# nasal septum lamina propria

Organism: Mus musculus
Source: Alliance of Genome Resources curated wild-type expression
Aspect: anatomical structure

Genes expressed here (3):
- Hspg2 (perlecan (heparan sulfate proteoglycan 2)): (TS27, immunohistochemistry) PMID:18570250; (TS23, immunohistochemistry) PMID:18570250
- Ngfr (nerve growth factor receptor (TNFR superfamily, member 16)): (TS23, immunohistochemistry) PMID:18570250; (TS27, immunohistochemistry) PMID:18570250
- Tnc (tenascin C): (TS27, immunohistochemistry) PMID:18570250

Identifier: EMAPA:36029
Parent terms: is a lamina propria; part of nasal septum mucosa
